Set: extracellular space
Species: Homo sapiens
Database: Harmonizome dataset COMPARTMENTS Curated Protein Localization Evidence Scores
Description: That part of a multicellular organism outside the cells proper, usually taken to be outside the plasma membranes, and occupied by fluid. (Gene Ontology, GO_0005615)
Set type: cellular component
Association: protein-cellular component associations by integrating evidence from manual literature curation
Measurement: association by literature curation

Genes (1202):
CFI, DAG1, CRIPTO, PLA2G7, VGF, WNT4, WNT10B, LAMB1, CPN1, IL21, IL26, TIMP1, SERPINB9, SERPINB2, SERPINB5, GPC1, CTRB1, FBN1, CTSH, CTSD, OTOP1, LYZ, CRHBP, SCUBE1, FGF1,
CPA1, LY96, CHIT1, SST, CXADR, SFRP2, SFRP1, COL1A2, KLK12, KLK14, CHI3L1, IL1A, SOD3, SOD1, SERPINA5, MUC16, RNASET2, WFDC1, IGFALS, SEBOX, ENOX2, ITM2B, PKHD1L1, PRSS1, PRSS3,
PRSS8, S100A13, TGFA, IGFL1, PLAT, EREG, SULF2, SULF1, APOD, AXL, ACE, CPQ, MTCL2, WNT2B, IL12B, IL12A, BPIFA1, CBLIF, QSOX1, AGRP, PTGDS, MMP8, MMP9, FSTL3, PATE2,
FGF10, CETP, ADA2, HMGB2, HMGB1, CHIA, ANGPTL4, ANGPTL1, AHSG, IL34, SERPINC1, PXDN, EFEMP1, WNT5B, WNT5A, GGH, LPO, JAM3, LOXL2, APOA5, SLIT3, SLIT2, SLIT1, MMRN2, SORD,
RBP3, PODN, COL25A1, CTRB2, FGF9, FGF8, FGF6, VEGFA, VEGFB, ANG, HBEGF, SPX, SPN, GRP, BMP7, SHH, LGI1, F2, CRH, SFTPD, SFTPB, SFTPC, ARSG, CXCL3, C9orf72,
GPLD1, OLFM4, GHRL, CORT, CCL3, AFM, LAMC1, HYAL1, IFNAR2, SERPINE2, PLXDC1, PON1, ADIPOQ, CTHRC1, DIPK2A, BTD, BTC, TNFRSF6B, CCN5, CCN6, CCN4, IL22RA2, GNL1, CLU, KNG1,
NPPB, ADGRE5, ADGRE3, LIPH, EGFR, MERTK, FGF22, FGF23, SPOCK1, SPOCK3, NAPSA, LY86, SRPX2, LOX, ANGPT2, ANGPT1, ANGPT4, LIPI, IL15RA, POMC, CLEC3B, GAS6, CALCA, VASH1, IL4,
IL5, IL2, FKRP, AMY2A, AMY2B, A2ML1, MYOC, IDE, SORL1, FGFBP1, COPA, CSF1, LAMA1, LAMA5, F8, THBS4, MASP1, MISO1, COL3A1, SRGN, TPT1, GPX3, SFTPA2, SFTPA1, CRTAP,
CFH, CFB, CFP, ITGA2B, MSMB, COL14A1, IGKV1-17, TRIM75, ENO1, ENO3, PLA2G3, WNT3, DKK1, TGS1, PCSK9, PCSK2, PCSK1, PCSK6, PLTP, CPN2, KRT31, KRT35, KRT34, IL27, C4B,
PLA2G2A, MRGPRD, IGKV2-30, SERPINB1, ACTN1, ACTN4, EZR, INSL4, KLHL17, MSMP, KRT33B, KRT33A, STOM, RBBP8NL, ORM1, ORM2, ALDH3A1, EEF1A1, TPSAB1, CALR, DCN, INTS11, LYPD3, DEFA1B, BLOC1S1,
NCOA5, HSPD1, KRIT1, TPI1, PRTN3, CTSK, CTSL, CTSB, CTSC, CTSG, CTSZ, CTSS, CPXM2, PRH2, PRH1, PDGFC, DEFA3, DEFA1, NRP1, PROS1, CCL4L1, PPIA, PTHLH, PIP, AMH,
AMN, TF, IGKV3-11, IGKV3-15, SLC4A1, FGG, FGA, FGB, CEL, IL9R, C8A, C8G, LRRC17, IGKV3-7, MUC4, RELN, HDGF, KLK5, KLK6, KLK8, MDGA1, IGF1, BMPER, ENO2, SFRP4,
SFRP5, LACRT, COL6A2, KLK11, LRRK2, MRPL18, KDSR, DNPEP, TUT4, MTUS1, SSC5D, PCDH15, PVR, LIME1, CHI3L2, IL1B, COMP, IL10, IL13, IL15, AEBP1, AKR1B1, MROH7, MS4A1, VWA2,
VWA1, CCL13, CCL14, CCL15, SERPINA3, SERPINA4, SERPINA6, MUC13, SCGB1D1, SCGB1D2, SMR3B, APOC4, APOC2, APOC3, APOC1, CDH13, OSM, CD59, CD5L, FAM20C, CHID1, SH3BGRL, HSPG2, TAC1, TAC3,
HPX, OAZ3, KDM4D, ADAM9, INHA, FJX1, IGHG4, IGHG1, IGHG2, IGHG3, WFDC2, F12, F11, NODAL, LCN1, LCN2, HSPA1B, HSPA1A, HSPA1L, PTGIS, MTHFD2, ACTC1, S100A11, TNXB, TNF,
DKK3, CST2, CST1, CST4, CSTA, COL18A1, EDN1, EDN3, EDN2, DKKL1, PLAU, B2M, PSAP, NOG, DPT, RBMXL1, APP, IGFBP2, IGFBP3, IGFBP1, HBE1, IGFBP7, CLIC1, HILPDA, MFGE8,
SEMG1, SEMG2, CCL20, CCL22, LRRC4C, ENDOU, FRZB, KRT2, KRT1, KRT9, SPTBN2, APOE, APOB, APOM, APOH, CABP1, LGALS3BP, TTBK2, HP, IL13RA2, ZP3, LALBA, KRT10, SIPA1L3, B4GALT1,
FCN3, FCN2, HSPB1, SCGB2A1, HMOX1, IGKC, DMBT1, ACSM1, UTP11, ATXN10, C1RL, EPO, SIL1, TST, DLG3, POTEJ, POTEI, POTEF, ASIP, GHR, GH1, SFN, ACTB, F13A1, MMP7,
MMP2, MMP3, IRF2BPL, PPFIBP2, FSTL1, AKR1A1, FGF18, FGF12, FGF17, FGF16, VCAM1, APOL1, LCP1, PDGFA, NDUFAF7, PLEKHH3, MFNG, CIB2, C4BPA, C4BPB, TMPRSS13, LRIG3, GSTP1, GREM1, COL12A1,
CBR3, ANXA1, ANXA2, MDS2, ESF1, USPL1, ANGPTL3, ANGPTL2, MMP10, MMP13, TCN1, TCN2, PFN1, IL32, ERAP1, PLA2G1B, GNB2, IGKV2-28, SIAE, ANPEP, IL17A, IL17C, CHRDL2, LMCD1, ZNF649,
LPL, LPA, GLE1, DKK2, SELENBP1, ICAM1, NRG1, SPINT1, ZFC3H1, APOA1, AREG, PRDX6, PRDX5, PRDX1, CSTB, CD36, KAT2A, RBP4, GPRC5B, EBI3, MICA, TPO, HRG, ENG, FLT1,
IGHA2, IGHA1, IL23A, RNASE3, FGF5, FGF2, CLCF1, SSH2, BIVM, CFAP58, ABCA3, SPON1, IGLC1, IGLC2, IGLC3, ITIH1, ITIH2, ITIH4, TNFSF4, DPYSL3, TMC8, LGALS8, LGALS3, LGALS1, LGALS7,
JCHAIN, BMP4, MPO, IL6ST, CDK13, MMP20, HLA-DRB5, FN1, COLQ, KRT78, IL6R, TIMM8B, H2BC21, C1S, C1R, HBD, HBB, ABI3BP, COL15A1, S100A9, S100A8, S100A4, LUM, OPRPN, TFRC,
STC2, ZBTB38, ACT, A1BG, CYTL1, IGHM, KLKB1, CPB2, CRP, C1QB, BCHE, SERPINF1, SERPINF2, SPP1, EDDM3A, RPL39, SDF2, INS, INA, CXCL1, CXCL2, CXCL9, CXCL8, KATNIP, H2BC6,
H2BC7, H2BC8, H2BC4, H2BC10, H2BC11, H2BC12, TNFAIP2, SDCBP, REN, ACTBL2, CA6, RBMX, OGN, FBLN1, FBLN5, TGFB1, TGFB2, TGFBI, FAM184A, YWHAZ, RALGAPA2, PRTG, CARTPT, STAG3, LBP,
FABP3, IGKV3D-15, CLEC11A, TNC, LRG1, MSN, SSPOP, LILRB2, FKTN, APOA4, APOA2, IGLV1-47, DDR1, IGKV2-40, AIFM2, HBA1, MUC5B, CCBE1, PSMC5, IGKV1-5, CCL2, CCL1, CCL7, CCL4, FREM3,
PDZD7, IL5RA, AZGP1, CRISP1, CRISP3, CRISP2, PZP, MDH1, DPEP1, SERPINE1, C4A, DYNC2I1, RTN3, CILP, GAL, MUC1, FGL1, FGL2, CAMP, SCGB3A1, XDH, PCYOX1, EGFL6, ADM, MOV10,
CD14, BTN1A1, PTX3, DDB1, FUCA2, GNL3, GNLY, METRNL, LMAN2, ACTG1, ACTG2, CTRL, SCG2, ADAMTS4, ADAMTS3, IGLV3-21, YARS1, ALB, TGFBR3, INHBA, CD9, ENPP2, ENPP1, CFL2, CFL1,
COL7A1, MCF2L, CFHR3, CFHR1, HABP2, PIGR, IGKV1-33, IGKV1-39, MBL2, EIF2A, KLHL34, MECP2, PMPCA, MEP1A, MEP1B, ANOS1, HBA2, ERBB3, SMPDL3B, SELENOS, FRMD7, PCOLCE, PTPRR, CPNE9, PRKAG3,
PRKAG2, ZNF177, REG3A, RS1, CTBS, LIPC, LIPG, SECTM1, SCRG1, PXDNL, OAS3, GGT1, TLE2, TFPI, APCS, LTBP4, LTBP2, AMY1C, DEFB1, VEGFD, LGALS7B, LCAT, RDX, CRLF1, KIT,
TNFRSF1A, CHRD, AMBP, AGT, ZSWIM5, HPR, COL1A1, RAB11FIP4, ACTA1, SMARCA4, COL6A3, ANXA13, SLF2, ULBP2, DSCAML1, CXCL16, ACP3, MTMR4, HAPLN3, IL6, IL3, PGC, DMXL2, MIA, PODXL,
A2M, FAP, FAU, SEMA3E, SEMA3F, C1QTNF3, C1QTNF1, LECT2, SPARCL1, CNOT1, EGF, PRR4, GSN, CSN2, CSN3, CNTFR, UTS2, ELOA, CHEK1, C9, C3, C2, C5, CP, NUCB1,
NUCB2, PTN, IL1RN, FASLG, PCSK1N, POP1, ACE2, IL16, DLK1, GRIPAP1, LTF, PROM1, CSF3, ZG16B, BMPR2, CST3, NDP, AIMP1, ALOX5, FRMD4B, F3, ATP4A, C1QC, C1QA, SERPING1,
SERPINA1, SERPINA7, ZNF446, THBS1, GOLM1, WNT16, HSPA2, HSPA6, HSPA8, GC, TTR, VASN, IGKV4-1, SLC2A1, CEACAM8, FMOD, KRT81, KRT83, KRT85, KRT86, IK, CEP164, AMY1A, AMY1B, CSN1S1,
BMP10, CNP, SEMA4C, ACTA2, HTRA1, UBN2, HBG2, IGH, TNFRSF11B, PLG, PDE4C, ALDOA, ELFN2, HBG1, IGKV3-20, VCAN, ATRN, SELE, SELP, LIF, NBL1, WNT2, WNT1, WNT6, PCSK5,
WNT10A, IL20, IL25, IL24, IFNW1, IBSP, IFNA21, CCL4L2, TG, VSTM1, IFNB1, MSR1, CER1, IL18, IL19, IL11, THNSL2, CCL11, CCL16, CCL17, CCL18, CCL19, WNT7A, WNT7B, PF4,
TSLP, IL22, SLURP1, CNTF, IGFBP5, CKLF, CCL28, CCL21, CCL23, CCL25, CCL24, CCL27, CCL26, CTF1, LDLR, APOF, APOO, CMTM8, CMTM2, CMTM3, CMTM1, CMTM6, CMTM4, CMTM5, HDLBP,
LSR, MSTN, IL36RN, APOL4, VWC2, PDGFB, CCL3L1, IFNK, IFNG, IFNE, GREM2, PF4V1, IL37, IL33, IL31, WNT9A, IL17D, IL17F, IL17B, GHRH, LEP, NPY, VLDLR, TNFSF9, IFNA6,
GRN, BMP6, BMP5, BMP3, BMP2, BMP1, WNT8A, WNT8B, APOBR, LEFTY2, LEFTY1, CACNB2, GPI, CXCL5, CXCL6, TNFSF13, TNFSF12, TNFSF11, TNFSF10, TNFSF18, XCL2, XCL1, BMP8A, BMP8B, CCL5,
CCL8, GPIHBP1, TNFSF15, TNFSF14, WNT3A, TINAGL1, NAXE, CD40LG, CX3CL1, PPBP, IFNA8, IFNA2, IFNA1, IFNA7, IFNA5, IFNA4, FAM3B, IL36A, IL36B, IL36G, NAMPT, ACHE, TNFSF13B, CMTM7, WNT11,
THPO, CXCL11, CXCL12, CXCL14, FLT3LG, IL7, IL9, GDF15, GDF11, GDF10, MIF, C1QTNF4, IFNL1, IFNL2, IFNL3, SAA4, SAA2, SAA1, GDF9, GDF3, GDF2, GDF1, GDF7, GDF6, GDF5,
WNT9B, LTB, LTA, CSF2, CD70, GCG, TNFSF8, IL38, BMP15, SEMA4D, CXCL10, CXCL13, IFNA13, IFNA10, IFNA17, IFNA16, IFNA14, IGF2R, ARTN, CFD, ENTPD6, GCNT1, ALPL, SMPD1, PPT1,
PYY, SERPINB8, SERPINB3, SERPINB4, SERPINB7, SERPINB6, INSL3, GLDN, PAM, FLRT1, FLRT3, FLRT2, SOSTDC1, CTSV, CPXM1, PRSS33, RETN, DEFA6, DEFA5, DEFA4, C1QBP, C8B, SERPINI1, SERPINI2, ECRG4,
IGF2, KLK13, PATE4, TWSG1, THBD, KISS1, SERPINA2, SERPINA9, ARG1, BPIFB1, METRN, TCTN1, SERPINB11, SERPINB10, SERPINB13, SERPINB12, RNLS, TSKU, ADNP, IGFBP4, IL4R, NPPA, C1QTNF12, ERFE, HGFAC,
NGF, SERPIND1, SCGB1A1, AGRN, ECM1, TIMP4, TIMP2, PAPPA, MSLN, NENF, MMEL1, ANXA5, IL18BP, CRELD2, VWC2L, CD109, ICAM4, SPARC, AFP, PRDX4, ADAMTS13, SOST, VEGFC, C3P1, COL2A1,
RAMP1, MANF, ADCYAP1, MTCL1, AVP, OXT, HJV, GNRH1, IGFBP6, SERPINA13P, LGI4, STC1, UMODL1, ADAMTS20, F7, CA2, ARSA, TGFB3, RSPO1, OLFM3, OLFM1, UCN2, UCN3, FETUB, BGLAP,
CCN2, HMSD, UMOD, PPP1R1A, LAMC2, HGF, PON3, GFRA4, SPINK1, EGFL7, ADA, SEZ6, KITLG, IGFL4, SERPINA12, SERPINA10, SERPINA11, NPPC, PI16, GIP, ADAMTS9, ST14, SERPINH1, MTCL3, SMPDL3A,
PTPRG, CD40, CBLN4, CBLN2, CBLN3, TACSTD2, IAPP, PGF, RNPEP, CCK, SEMA3C, C1QTNF2, C1QTNF6, C1QTNF7, NPFF, S100B, CPAMD8, DMKN, PTH, PRG4, OSTN, KL, F5, TFF1, TFF2,
UCMA, PSPN
